Gene list: HP_CONCENTRIC_HYPERTROPHIC_CARDIOMYOPATHY
Species: Homo sapiens
Database: MSigDB 2026.2.Hs, Human Phenotype Ontology
Description: Concentric hypertrophic cardiomyopathy. Hypertrophic cardiomyopathy with an symmetrical and concentric pattern of hypertrophy. [https://orcid.org/0000-0002-0736-9199]
Exact source: HP:0005157

Members (23):
- MT-TS2 (mitochondrially encoded tRNA serine 2 (AGU/C))
- MT-TQ (mitochondrially encoded tRNA glutamine)
- MT-TW (mitochondrially encoded tRNA tryptophan)
- MT-ND1 (mitochondrially encoded NADH dehydrogenase 1)
- MT-TH (mitochondrially encoded tRNA histidine)
- FHOD3 (formin homology 2 domain containing 3)
- MT-ND6 (mitochondrially encoded NADH dehydrogenase 6)
- TNNC1 (troponin C1, slow skeletal and cardiac type)
- MT-TF (mitochondrially encoded tRNA phenylalanine)
- ALPK3 (alpha kinase 3)
- MT-ND5 (mitochondrially encoded NADH dehydrogenase 5)
- MT-TS1 (mitochondrially encoded tRNA serine 1 (UCN))
- TRIM63 (tripartite motif containing 63)
- MT-ND4 (mitochondrially encoded NADH dehydrogenase 4)
- FXN (frataxin)
- MT-TL1 (mitochondrially encoded tRNA leucine 1 (UUA/G))
- DES (desmin)
- MT-CO2 (mitochondrially encoded cytochrome c oxidase II)
- NDUFS4 (NADH:ubiquinone oxidoreductase subunit S4)
- CLN3 (CLN3 lysosomal/endosomal transmembrane protein, battenin)
- TSFM (Ts translation elongation factor, mitochondrial)
- MT-CO3 (mitochondrially encoded cytochrome c oxidase III)
- MT-CO1 (mitochondrially encoded cytochrome c oxidase I)
